Organism: Homo sapiens
Source: Harmonizome dataset NURSA Protein Complexes
Set type: protein complex
Association: protein-protein complex associations by identification of protein in complex recovered using IP-MS
Measurement: protein complex by immuno-precipitation followed by mass spectrometry

Genes (231):
EEF1A1 RBM25 SPTB STAG2 DDX3Y SFPQ SEPTIN11 RFC4 IPO4 TUBB4B CDK5 H2AC8 SEPTIN7 GTF3C4 HSP90AA1 RPLP0 MYH9 HSPA5 TUBA1C RPL21 CNN2 EXOSC6 PTBP1 FIBP APPL2
H2BC10 CATSPERD UBN1 CLCF1 KHSRP AP3S1 TUBB RBBP7 PBRM1 RPL8 ALYREF PNO1 EIF4A1 HSP90AB1 TUBA4A DIDO1 GATAD2A KPNB1 RPL28 PSMA6 TCOF1 HSPB1 UBQLN1 PRPF19 SMARCC2
TUBB6 TRIM28 UVSSA MTA1 DYNLL2 XRCC6 CNOT9 TARDBP RPL7A SEPTIN8 RPL13A ZBTB4 RIF1 MAD1L1 ACTB EIF4A3 HNRNPA1 RACGAP1 HRNR MAGED2 CCAR2 POLDIP3 MRGBP PDS5B AHNAK
DENND4C HSPA6 PDS5A PCBP1 HNRNPK HDAC2 RFC5 HNRNPR TRIM21 SAR1A FLNA DDX21 RPS27A HSPA8 NASP GATAD2B RPL27 ASF1A LMNA HNRNPF RPS3 SMC1A STAG1 CDC5L B3GLCT
SF3B3 ANXA9 TOP2B UBR4 MTA2 RCOR1 CYP2W1 RPLP2 ARFGAP2 DDX5 KIFC1 UBN2 ELAVL1 GCN1 ARCN1 CABIN1 PCBP2 ACTC1 EPRS1 RBM15 S100A9 TUBB3 CCT2 SYK RPS13
CBR1 KDM1A NDRG1 DDX17 PGR FHL3 RPS4X UBC REL MATR3 CAPZB NOXA1 DLAT RPL13 SRP14 EIF2S1 DCD MYO18A MTHFS TRPS1 RPL29 GTF3C2 TUBA1B NUMA1 NPM1
CLTC USP13 TOP2A DNAJB1 RAD21L1 RPL12 SRP54 VIM EEF1A2 IFI16 RFX5 DDX60L FHL2 HSPA1L RPL19 NUCLEOLIN MIOS DNAJA1 KEAP1 HNRNPAB FIS1 RUVBL2 RPS4Y1 CDAN1 RPS18
RBBP4 GTF3C5 RBM26 EFTUD2 FGA NAB2 RAD21 DDB1 HSPA1B SRP68 JUP RPS14 IL3 RAVER1 HIRA FLG2 MAF PARP1 TRIM33 GTF2I DNM2 COPG1 EEF1G CRBN CABLES1
RFC3 TRIP13 PKP3 SYNCRIP LRRC31 COPZ1 CDIN1 WAPL SMC3 FLNB HNRNPM C2CD5 RPL31 SEPTIN2 RUVBL1 HDAC1 COPB1 TUBB2A DLST TUBA3E HSPA1A CHD4 RFC2 SEPTIN9 PRDX1
RPL17P39 C4A TAF10 C8orf33 HK1 HNRNPU

Gene set: BL2366 (KIAA0528)
